Cell type: B cell, Lymph
Species: Mus musculus
Database: CellMarker 2.0
Cell Ontology: CL:0000236
Papers: Meta-Analysis of Leukocyte Diversity in Atherosclerotic Mouse Aortas. Circulation research 2020 (PMID 32673538) | Neuron-derived neuropeptide Y fine-tunes the splenic immune responses. Neuron 2022 (PMID 35139365)
Tissue: Lymph
Condition: normal

Marker genes (5):
- Cd79a (CD79A antigen (immunoglobulin-associated alpha)): experiment (PMID 32673538)
- Ccr7 (C-C motif chemokine receptor 7): experiment (PMID 32673538)
- Cd79b (CD79B antigen): experiment (PMID 32673538)
- Mzb1 (marginal zone B and B1 cell-specific protein 1): experiment (PMID 32673538)
- Ms4a1 (membrane-spanning 4-domains, subfamily A, member 1): review (PMID 35139365)
